Gene list: FoxO signaling pathway
Species: Caenorhabditis elegans
Database: WormEnrichr library KEGG 2019
Set type: genes taking part in a curated pathway

Genes (59):
- dct-1 (NIP3 homolog)
- aak-2 (5'-AMP-activated protein kinase catalytic subunit alpha-2)
- aakb-2 (Association with the SNF1 complex (ASC) domain-containing protein)
- kgb-2 (Stress-activated protein kinase JNK)
- lit-1 (Serine/threonine kinase NLK)
- ctl-2 (Peroxisomal catalase 1)
- age-1 (Phosphatidylinositol 3-kinase age-1)
- math-33 (Ubiquitin carboxyl-terminal hydrolase 7)
- skpt-1 (F-box domain-containing protein)
- sod-2 (Superoxide dismutase)
- mfb-1 (F-box domain-containing protein)
- plk-2 (Serine/threonine-protein kinase plk-2)
- daf-18 (Phosphatidylinositol 3,4,5-trisphosphate 3-phosphatase and dual-specificity protein phosphatase daf-18)
- sos-1 (Son of sevenless homolog)
- plk-1 (Serine/threonine-protein kinase plk-1)
- sod-3 (Superoxide dismutase)
- cbp-1 (Protein cbp-1)
- ctl-3 (Catalase)
- let-23 (Receptor tyrosine-protein kinase let-23;receptor protein-tyrosine kinase)
- ist-1 (IRS-type PTB domain-containing protein)
- prmt-1 (Protein arginine N-methyltransferase 1)
- sem-5 (Sex muscle abnormal protein 5)
- pck-2 (Phosphoenolpyruvate carboxykinase)
- let-60 (Ras protein let-60)
- akt-2 (Serine/threonine-protein kinase akt-2)
- lin-45 (Raf homolog serine/threonine-protein kinase)
- cyd-1 (G1/S-specific cyclin-D)
- ctl-1 (Catalase-2)
- atm-1 (Serine/threonine-protein kinase ATM)
- fkh-2 (Forkhead box protein fkh-2)
- mek-2 (Dual specificity mitogen-activated protein kinase kinase mek-2)
- mpk-1 (Mitogen-activated protein kinase mpk-1)
- cyb-2.2 (Cyclin N-terminal domain-containing protein)
- lgg-1 (Protein lgg-1)
- pck-1 (Phosphoenolpyruvate carboxykinase)
- kgb-1 (GLH-binding kinase 1)
- cyb-1 (G2/mitotic-specific cyclin-B1)
- pmk-1 (Mitogen-activated protein kinase pmk-1)
- sma-4 (Dwarfin sma-4;MH2 domain-containing protein)
- aak-1 (5'-AMP-activated protein kinase catalytic subunit alpha-1)
- lgg-3 (Ubiquitin-like protein atg-12)
- daf-2 (Insulin-like receptor subunit beta;Protein kinase domain-containing protein;receptor protein-tyrosine kinase)
- pmk-3 (Mitogen-activated protein kinase pmk-3;mitogen-activated protein kinase)
- aakb-1 (5'-AMP-activated protein kinase subunit beta-1)
- par-4 (Serine/threonine-protein kinase par-4)
- plk-3 (Serine/threonine-protein kinase plk-3)
- daf-3 (Smad protein daf-3)
- pdk-1 (3-phosphoinositide-dependent protein kinase 1)
- cyb-3 (G2/mitotic-specific cyclin-B3)
- aap-1 (SH2 domain-containing protein)
- pmk-2 (Mitogen-activated protein kinase pmk-2;mitogen-activated protein kinase)
- sir-2.1 (NAD-dependent protein deacetylase sir-2.1)
- akt-1 (Serine/threonine-protein kinase akt-1)
- jnk-1 (Stress-activated protein kinase jnk-1)
- zyg-1 (putative serine/threonine-protein kinase zyg-1)
- cyb-2.1 (G2/mitotic-specific cyclin-B)
- aakg-1 (CBS domain-containing protein)
- daf-16 (Forkhead box protein O)
- sgk-1 (Serine/threonine-protein kinase sgk-1)
